# TG(14:0/20:4(5Z,8Z,11Z,14Z)/22:5(7Z,10Z,13Z,16Z,19Z))

Organism: Homo sapiens
Source: Harmonizome dataset HMDB Metabolites of Enzymes
Set type: metabolite
Association: protein-metabolite associations by manual literature curation
Measurement: association by literature curation

Genes (34):
- APOA1 (apolipoprotein A1)
- APOA4 (apolipoprotein A4)
- APOA5 (apolipoprotein A5)
- APOB (apolipoprotein B)
- APOC3 (apolipoprotein C3)
- APOE (apolipoprotein E)
- CD36 (CD36 molecule (CD36 blood group))
- CEL (carboxyl ester lipase)
- CES1 (carboxylesterase 1)
- CETP (cholesteryl ester transfer protein)
- CPT1A (carnitine palmitoyltransferase 1A)
- CPT1B (carnitine palmitoyltransferase 1B)
- CPT2 (carnitine palmitoyltransferase 2)
- DGAT1 (diacylglycerol O-acyltransferase 1)
- DGAT2 (diacylglycerol O-acyltransferase 2)
- LIPA (lipase A, lysosomal acid type)
- LIPC (lipase C, hepatic type)
- LIPE (lipase E, hormone sensitive type)
- LIPF (lipase F, gastric type)
- LIPG (lipase G, endothelial type)
- LPL (lipoprotein lipase)
- MGLL (monoglyceride lipase)
- MOGAT1 (monoacylglycerol O-acyltransferase 1)
- MOGAT2 (monoacylglycerol O-acyltransferase 2)
- MOGAT3 (monoacylglycerol O-acyltransferase 3)
- MTTP (microsomal triglyceride transfer protein)
- P4HB (prolyl 4-hydroxylase subunit beta)
- PLB1 (phospholipase B1)
- PNLIP (pancreatic lipase)
- PNLIPRP1 (pancreatic lipase related protein 1)
- PNLIPRP2 (pancreatic lipase related protein 2 (gene/pseudogene))
- PNPLA3 (patatin like domain 3, 1-acylglycerol-3-phosphate O-acyltransferase)
- PNPLA4 (patatin like domain 4, phospholipase and triacylglycerol lipase)
- SLC27A1 (solute carrier family 27 member 1)

Link: http://www.hmdb.ca/metabolites/HMDB42658
